T cell differentiation in thymus (GO:0033077)
Rattus norvegicus, miEAA, GO Annotations indirect mature

microRNAs (10):
- rno-miR-1-3p
- rno-miR-129-5p
- rno-miR-15b-5p
- rno-miR-16-5p
- rno-miR-181a-5p
- rno-miR-200a-3p
- rno-miR-30a-5p
- rno-miR-30b-5p
- rno-miR-30c-5p
- rno-miR-34a-5p
